Organism: Homo sapiens
Source: ChEA3 tissue library, adipose
Content: genes co-expressed with the factor in samples of this tissue

Co-expressed genes (300):
ZBTB24, ZNF280C, CCNT1, ZNF623, ZC3H12C, XPO4, TEX10, TGS1, TAF2, SMU1, DIP2B, DHX8, ZNF639, BTBD7, UBE4A, PRXL2C, EPHA4, UTP20, MTPAP, RBM12, FRS2, TRAF6, KLHL11, PRKD3, G3BP1,
ARHGAP12, FNDC3A, ITCH, ZZZ3, PKNOX1, ZNF81, BLTP3B, POLR3C, LARP1B, SRFBP1, MIB1, AP1G1, EXOC8, RAB3GAP2, ERCC6L2, TRPM7, RLIM, ZBTB38, BRAF, TOGARAM1, TTC27, CYP20A1, EXOSC2, LIN54, MR1,
HEATR1, GTF3C4, GSTCD, STAM2, ARFGEF2, APPL1, MED13, LRRC58, DMXL1, PDS5A, KIAA0586, MTBP, FBXO34, ZBTB3, EIF4B, SEC24B, PRDM5, INIP, ENOX2, USP45, SFMBT1, ANAPC1, VIRMA, SMAD5, GALNT4,
INTS2, OTULIN, AVL9, XPR1, DNAJC16, CARD6, TNKS, ZNF134, KDM5A, SMCR8, ROBO1, DIS3, ATG2B, MYO5A, RAPGEF6, CEP350, ZRANB3, ZNF644, SBNO1, N4BP2, SPG11, QSER1, MPHOSPH9, CCDC6, BDP1,
ANKIB1, ZNF451, ZKSCAN5, TSPYL5, EBLN2, AFF4, CDC27, MRPS30, DENND2C, ZNF587B, CLOCK, POGK, DCAF17, MTR, RIMOC1, USP38, ZNF41, PSMD5, CAMSAP2, ZBTB21, ZDBF2, ZNF543, SPAST, ICE1, TADA2A,
SEH1L, INVS, SDE2, XIAP, ZNF800, NPAT, ADNP2, TASOR2, CHM, SENP1, APLF, CEP76, FEM1C, SLC35B4, ANKRD28, CLASP2, SLC26A2, ANKRD13C, SLK, HYCC1, SETX, NEK1, PPIP5K2, MCPH1, NUP155,
DOCK7, BNC2, GALK2, TCP11L1, TRIP12, NAA25, TCF20, TPP2, TYW5, SKIC3, ZNF394, MDN1, PPP2R3A, FBXO28, TMED8, PHF20L1, TRMT5, HECTD1, BRAP, ZBTB11, GEMIN5, APPBP2, GATC, UTP25, NIN,
SDCCAG8, ZNF264, MTAP, QTRT2, VTI1A, UTP23, ATP11C, MED21, ZMYM4, TOR1AIP2, UBE3D, ZNF555, TMEM170A, NF1, CACUL1, AHCTF1, PHF20, HAUS6, RADX, KIDINS220, CCSER2, ADAM17, UBE3A, PTCD2, EDEM1,
LTN1, ZNF669, ATMIN, AASS, GMEB1, ZNF236, SAMD8, ZNF292, ZNF516, DZIP3, WASHC4, QRSL1, TATDN2P2, AMER1, ASB7, TAF4B, RANBP2, RAD51B, ECD, PIK3C2A, KIF3A, MFAP3, ZSCAN25, PAFAH1B2, ZBED6,
DYNC2H1, GMPS, POLR3A, EPG5, BACH1, ACAP2, FBXO30, ZNF484, REV3L, PTAR1, MTREX, USF3, ZNF614, ZNF486, ZNF136, ZEB1, YES1, LEMD3, TMEM65, GTPBP10, NCOA7, FNIP1, SOWAHC, SNX30, NCOA3,
POLH, ZNF558, PCDHGA2, CAND1, ZNF587, ZBTB41, GIGYF2, XRN1, ARID4B, MED17, ZNF17, PRDM4, ATM, RRP8, BAG5, ALMS1, NAV3, BRWD3, FERRY3, KRABD2, DHX35, S1PR2, CHML, AQR, PPM1D,
IBTK, ZNF776, PTPDC1, SOCS4, BMPER, B3GALNT2, TNPO3, PRKCE, THAP6, TMEM41B, GNE, SRPK2, TRAPPC11, FKTN, CENPL, MCM9, BARD1, KDM4C, RLF, MSH6, KLHL28, CLASP1, DNAJC13, TCF12, PCNX1

Transcription factor: ZXDB (zinc finger X-linked duplicated B)
